Set: sister chromatid segregation
Species: Homo sapiens
Database: Harmonizome dataset GO Biological Process Annotations 2025
Description: The cell cycle process in which sister chromatids are organized and then physically separated and apportioned to two or more sets. (Gene Ontology, GO_0000819)
Link: http://amigo.geneontology.org/amigo/term/GO:0000819
Set type: biological process
Association: gene-biological process associations from curated gene annotations
Measurement: association by literature curation

Genes (37):
CDCA8, CENPI, CENPK, CHAMP1, ESPL1, INO80, KIF18A, KIF18B, KIF25, KIFC1, KLHL22, KNL1, KNSTRN, KNTC1, LATS1, MIS12, NCAPG2, NDC80, NUSAP1, PLK1, PPP1CC, RAN, RB1, SKA1, SKA2,
SKA3, SMC1A, SMC4, SPAG5, TOP2A, TOP2B, TUBG1, TUBG2, WAPL, ZNF207, ZW10, ZWINT
